Radial deviation of the 3rd finger
Homo sapiens, Human Phenotype Ontology gene annotations

Displacement of the 3rd finger towards the radial side (i.e., towards the thumb).

Identifier: HP:0009462
Synonyms: Inward turned middle finger
Parent terms: is a Deviation of the 3rd finger; is a Radial deviation of finger

Genes with this phenotype in their diseases (2):
- FGFR2 (fibroblast growth factor receptor 2): LADD syndrome 1 (OMIM:149730)
- IHH (Indian hedgehog signaling molecule): brachydactyly type A1 (OMIM:112500)
